GO term: glossopharyngeal nerve morphogenesis
Species: Danio rerio
Database: Gene Ontology annotations
Description: The process in which the anatomical structure of the glossopharyngeal nerve is generated and organized. Various sensory and motor branches of the glossopharyngeal nerve supply nerve connections to the pharynx and back of the tongue. The branchial motor component contains motor fibers that innervate muscles that elevate the pharynx and larynx, and the tympanic branch supplies parasympathetic fibers to the otic ganglion.
Identifier: GO:0021615
Parent terms: is a cranial nerve morphogenesis; part of glossopharyngeal nerve development
Aspect: biological process
Evidence codes: IMP mutant phenotype

Genes annotated directly (1):
- cad (carbamoyl-phosphate synthetase 2, aspartate transcarbamylase, and dihydroorotase): acts upstream of or within, IMP PMID:24280100
